Transcription factor: ZAP1 (Zap1p)
Organism: Saccharomyces cerevisiae
Source: TFLink, small-scale evidence

Targets (50):
- ADH4 (alcohol dehydrogenase ADH4): array technology/partial DNA sequence identification by hybridization,chromatin immunoprecipitation array,tag visualisation by enzyme assay [Yeastract]; PMID 21177862, 12399584, 10978274, 10884426, 18673560, 24170807
- AIM22 (putative lipoate--protein ligase): array technology/partial DNA sequence identification by hybridization,quantitative reverse transcription pcr [Yeastract]; PMID 24170807, 26711224, 16880382
- ATG14 (Atg14p): reverse transcription pcr [Yeastract]; PMID 24170807, 26649943
- ATG32 (mitophagy protein ATG32): reverse transcription pcr [Yeastract]; PMID 24170807, 26649943
- ATG41 (Atg41p): array technology/partial DNA sequence identification by hybridization,nuclease assay [Yeastract]; PMID 10884426, 24170807, 18673560, 16880382
- ATG9 (autophagy protein ATG9): chromatin immunoprecipitation array,reverse transcription pcr [Yeastract]; PMID 12399584, 24170807, 26649943
- CKI1 (bifunctional choline kinase/ethanolamine kinase CKI1): tag visualisation by enzyme assay [Yeastract]; PMID 18276583, 24170807
- CTT1 (catalase T): array technology/partial DNA sequence identification by hybridization,nuclease assay [Yeastract]; PMID 21177862, 18673560, 24170807
- DPP1 (bifunctional diacylglycerol diphosphate phosphatase/phosphatidate phosphatase): array technology/partial DNA sequence identification by hybridization,quantitative reverse transcription pcr,tag visualisation by enzyme assay [Yeastract]; PMID 21177862, 10978274, 16880382, 10884426, 26711224, 18673560 and 2 more
- EKI1 (bifunctional choline kinase/ethanolamine kinase EKI1): electrophoretic mobility shift assay [Yeastract]; PMID 24170807, 16551612
- ENO2 (phosphopyruvate hydratase ENO2): array technology/partial DNA sequence identification by hybridization,electrophoretic mobility shift assay [Yeastract]; PMID 24170807, 18673560, 16880382
- ETR1 (enoyl-): quantitative reverse transcription pcr [Yeastract]; PMID 26711224, 24170807
- FET4 (Fet4p): array technology/partial DNA sequence identification by hybridization,tag visualisation by enzyme assay [Yeastract]; PMID 12095998, 16880382, 10884426, 17121842, 18673560, 24170807
- HNT1 (adenosine 5'-monophosphoramidase): electrophoretic mobility shift assay [Yeastract]; PMID 18673560, 24170807
- HPF1 (mannoprotein): array technology/partial DNA sequence identification by hybridization,electrophoretic mobility shift assay [Yeastract]; PMID 21177862, 18673560, 24170807
- HSP26 (chaperone protein HSP26): array technology/partial DNA sequence identification by hybridization,electrophoretic mobility shift assay [Yeastract]; PMID 21177862, 24170807, 18673560, 16880382
- IZH2 (PAQR-type receptor): array technology/partial DNA sequence identification by hybridization,tag visualisation by enzyme assay [Yeastract]; PMID 20385592, 16880382, 10884426, 18673560, 24170807
- LAP3 (bleomycin hydrolase): array technology/partial DNA sequence identification by hybridization,nuclease assay [Yeastract]; PMID 21177862, 24170807, 18673560, 16880382
- LIP2 (lipoyl(octanoyl) transferase LIP2): quantitative reverse transcription pcr [Yeastract]; PMID 26711224, 24170807
- LIP5 (lipoate synthase): array technology/partial DNA sequence identification by hybridization,quantitative reverse transcription pcr [Yeastract]; PMID 26711224, 20385592, 24170807
- MCD4 (mannose-ethanolamine phosphotransferase MCD4): array technology/partial DNA sequence identification by hybridization,tag visualisation by enzyme assay [Yeastract]; PMID 21177862, 10978274, 16880382, 10884426, 18673560, 24170807
- MET6 (5-methyltetrahydropteroyltriglutamate-homocysteine S-methyltransferase): experimental interaction detection [Yeastract]; PMID 24170807, 12415544
- OAR1 (3-oxoacyl-): quantitative reverse transcription pcr [Yeastract]; PMID 26711224, 24170807
- PAH1 (phosphatidate phosphatase PAH1): electrophoretic mobility shift assay [Yeastract]; PMID 24170807, 22128164
- PGC1 (phosphatidylglycerol phospholipase): quantitative reverse transcription pcr [Yeastract]; PMID 26711224, 24170807
- PIS1 (CDP-diacylglycerol--inositol 3-phosphatidyltransferase): electrophoretic mobility shift assay [Yeastract]; PMID 15980062, 24170807
- POX1 (acyl-CoA oxidase): quantitative reverse transcription pcr [Yeastract]; PMID 26711224, 24170807
- PRB1 (proteinase B): array technology/partial DNA sequence identification by hybridization,electrophoretic mobility shift assay [Yeastract]; PMID 21177862, 18673560, 24170807
- SAM3 (bifunctional polyamine/amino acid permease SAM3): electrophoretic mobility shift assay [Yeastract]; PMID 18673560, 24170807
- SCW4 (putative family 17 glucosidase): array technology/partial DNA sequence identification by hybridization,nuclease assay [Yeastract]; PMID 21177862, 18673560, 24170807
- SED1 (Sed1p): array technology/partial DNA sequence identification by hybridization,electrophoretic mobility shift assay [Yeastract]; PMID 21177862, 18673560, 24170807
- SSA3 (Hsp70 family ATPase SSA3): tag visualisation by enzyme assay [Yeastract]; PMID 21177862, 24170807
- TIS11 (Tis11p): array technology/partial DNA sequence identification by hybridization,electrophoretic mobility shift assay [Yeastract]; PMID 21177862, 24170807, 18673560, 16880382
- TKL2 (transketolase TKL2): array technology/partial DNA sequence identification by hybridization,nuclease assay [Yeastract]; PMID 10884426, 21177862, 18673560, 24170807
- TSA1 (thioredoxin peroxidase TSA1): array technology/partial DNA sequence identification by hybridization,electrophoretic mobility shift assay,tag visualisation by enzyme assay [Yeastract]; PMID 21177862, 16880382, 17121842, 18673560, 24170807
- UBI4 (ubiquitin): northern blot [Yeastract]; PMID 24170807, 27432887
- UBX6 (Ubx6p): electrophoretic mobility shift assay [Yeastract]; PMID 18673560, 24170807
- UTH1 (SUN family protein UTH1): nuclease assay [Yeastract]; PMID 18673560, 24170807
- VEL1 (Vel1p): array technology/partial DNA sequence identification by hybridization,northern blot,tag visualisation by enzyme assay [Yeastract]; PMID 21177862, 16880382, 10884426, 18673560, 24170807, 14660410
- YCK2 (serine/threonine protein kinase YCK2): tag visualisation by enzyme assay [Yeastract]; PMID 18276583, 24170807
- YEH2 (sterol esterase): quantitative reverse transcription pcr [Yeastract]; PMID 26711224, 24170807
- YJL132W (uncharacterized protein): array technology/partial DNA sequence identification by hybridization,nuclease assay [Yeastract]; PMID 10884426, 24170807, 18673560, 16880382
- YOR387C (uncharacterized protein): array technology/partial DNA sequence identification by hybridization,chromatin immunoprecipitation assay,northern blot [Yeastract]; PMID 21177862, 16880382, 10884426, 18673560, 24170807, 14660410
- ZAP1 (Zap1p): array technology/partial DNA sequence identification by hybridization,chromatin immunoprecipitation array,tag visualisation by enzyme assay [Yeastract]; PMID 12399584, 15343339, 10899124, 10978274, 16709784, 10884426 and 3 more
- ZPS1 (Zps1p): array technology/partial DNA sequence identification by hybridization,tag visualisation by enzyme assay [Yeastract]; PMID 21177862, 16880382, 10884426, 18673560, 24170807
- ZRC1 (Zn(2+) transporter ZRC1): array technology/partial DNA sequence identification by hybridization,tag visualisation by enzyme assay [Yeastract]; PMID 10884426, 17121842, 18673560, 24170807, 11027563, 12556516
- ZRG17 (Zn(2+) transporter ZRG17): array technology/partial DNA sequence identification by hybridization,tag visualisation by enzyme assay [Yeastract]; PMID 21177862, 10978274, 10884426, 18673560, 24170807
- ZRT1 (high-affinity Zn(2+) transporter ZRT1): array technology/partial DNA sequence identification by hybridization,chromatin immunoprecipitation array,chromatin immunoprecipitation assay,northern blot,nuclease assay,tag visualisation by enzyme assay [Yeastract]; PMID 21177862, 12399584, 14976557, 15343339, 21738494, 20385592 and 7 more
- ZRT2 (low-affinity Zn(2+) transporter ZRT2): array technology/partial DNA sequence identification by hybridization,chromatin immunoprecipitation array,northern blot [Yeastract]; PMID 12399584, 14976557, 15343339, 20385592, 10884426, 17121842 and 3 more
- ZRT3 (Zn(2+) transporter ZRT3): array technology/partial DNA sequence identification by hybridization,chromatin immunoprecipitation array,tag visualisation by enzyme assay [Yeastract]; PMID 21177862, 12399584, 15343339, 16880382, 10884426, 10856230 and 3 more
